Organism: Homo sapiens
Source: miEAA, NPInter mature

microRNAs (5):
hsa-miR-149-3p, hsa-miR-181b-3p, hsa-miR-192-3p, hsa-miR-215-5p, hsa-miR-93-3p

microRNA set: SCAP
